Disease: Cestode Infections
Species: Homo sapiens
Database: Rat Genome Database disease ontology annotations
Description: Infections with true tapeworms of the helminth subclass CESTODA.
Identifier: DOID:9006970
Synonyms: Bertielliasis; Cenuriases; Cenuriasis; Cestode Infection; Coenuriases; Coenuriasis
Parent terms: is a parasitic helminthiasis infectious disease
Child terms with annotated genes: hymenolepiasis (2); echinococcosis (15)
Evidence codes: ISO sequence orthology

Genes annotated directly (1):
- MUC2 (mucin 2, oligomeric mucus/gel-forming): ISO PMID:17187651

Further genes annotated to more specific terms (15):
- ABO (ABO, alpha 1-3-N-acetylgalactosaminyltransferase and alpha 1-3-galactosyltransferase)
- ALB (albumin)
- CD274 (CD274 molecule)
- HBA2 (hemoglobin subunit alpha 2)
- HBB (hemoglobin subunit beta)
- HLA-DQB1 (major histocompatibility complex, class II, DQ beta 1)
- HLA-DRB1 (major histocompatibility complex, class II, DR beta 1)
- IGF2 (insulin like growth factor 2)
- IL4 (interleukin 4)
- IL5 (interleukin 5)
- PDCD1 (programmed cell death 1)
- TF (transferrin)
- TIMD4 (T cell immunoglobulin and mucin domain containing 4)
- TLR2 (toll like receptor 2)
- TLR4 (toll like receptor 4)
